Organism: Rattus norvegicus
Source: miEAA, miRWalk GO mature

microRNAs (8):
- rno-let-7a-5p
- rno-let-7d-5p
- rno-let-7e
- rno-let-7e-5p
- rno-miR-1-3p
- rno-miR-144-3p
- rno-miR-290
- rno-miR-494-3p

microRNA set: GO0004871 signal transducer activity
